Organism: Mus musculus
Source: miEAA, GO Annotations indirect mature

microRNAs (43):
mmu-miR-124-3p mmu-miR-1251-5p mmu-miR-1892 mmu-miR-1927 mmu-miR-1933-3p mmu-miR-26a-5p mmu-miR-26b-5p mmu-miR-290a-5p mmu-miR-292a-5p mmu-miR-297b-3p mmu-miR-3066-5p mmu-miR-329-3p mmu-miR-340-5p mmu-miR-345-3p mmu-miR-3473c mmu-miR-3473d mmu-miR-362-3p mmu-miR-381-3p mmu-miR-434-3p mmu-miR-448-3p mmu-miR-451a mmu-miR-453 mmu-miR-466a-3p mmu-miR-466d-3p mmu-miR-466e-3p
mmu-miR-466f-3p mmu-miR-466i-3p mmu-miR-466n-3p mmu-miR-467f mmu-miR-467g mmu-miR-5120 mmu-miR-539-3p mmu-miR-546 mmu-miR-669b-5p mmu-miR-669f-3p mmu-miR-669h-3p mmu-miR-669i mmu-miR-669j mmu-miR-669k-3p mmu-miR-669m-3p mmu-miR-674-5p mmu-miR-875-5p mmu-miR-9-5p

microRNA set: lipid transport (GO:0006869)
